microRNA set: NONHSAG005292
Species: Homo sapiens
Database: miEAA, NPInter mature

microRNAs (3):
- hsa-miR-339-5p
- hsa-miR-10a-3p
- hsa-miR-10b-3p
